# Phosphoric Diester Hydrolase Activity (GO:0008081)

Organism: Homo sapiens
Source: Enrichr library GO Molecular Function 2026
Set type: genes annotated to a Gene Ontology molecular function
Resource: http://www.geneontology.org/

Genes (41):
- GDPD5 (glycerophosphodiester phosphodiesterase domain containing 5)
- ENPP7 (ectonucleotide pyrophosphatase/phosphodiesterase 7)
- NOTUM (notum, palmitoleoyl-protein carboxylesterase)
- PLCXD3 (phosphatidylinositol specific phospholipase C X domain containing 3)
- GPCPD1 (glycerophosphocholine phosphodiesterase 1)
- SMPDL3B (sphingomyelin phosphodiesterase acid like 3B)
- PDIA3 (protein disulfide isomerase family A member 3)
- GDPD2 (glycerophosphodiester phosphodiesterase domain containing 2)
- PLCXD1 (phosphatidylinositol specific phospholipase C X domain containing 1)
- PLCB4 (phospholipase C beta 4)
- GDPD3 (glycerophosphodiester phosphodiesterase domain containing 3)
- MPPED2 (metallophosphoesterase domain containing 2)
- PLCXD2 (phosphatidylinositol specific phospholipase C X domain containing 2)
- SMPD3 (sphingomyelin phosphodiesterase 3)
- PLD1 (phospholipase D1)
- PLCB3 (phospholipase C beta 3)
- ENPP1 (ectonucleotide pyrophosphatase/phosphodiesterase 1)
- GPLD1 (glycosylphosphatidylinositol specific phospholipase D1)
- PLCB1 (phospholipase C beta 1)
- TDP2 (tyrosyl-DNA phosphodiesterase 2)
- GDPD1 (glycerophosphodiester phosphodiesterase domain containing 1)
- PLCG1 (phospholipase C gamma 1)
- APEX1 (apurinic/apyrimidinic endodeoxyribonuclease 1)
- PLCE1 (phospholipase C epsilon 1)
- ENPP3 (ectonucleotide pyrophosphatase/phosphodiesterase 3)
- GDPD4 (glycerophosphodiester phosphodiesterase domain containing 4)
- SMPDL3A (sphingomyelin phosphodiesterase acid like 3A)
- SACK1B (scaffolding CK1 anchoring protein B)
- PLCB2 (phospholipase C beta 2)
- ENPP6 (ectonucleotide pyrophosphatase/phosphodiesterase 6)
- SMPD2 (sphingomyelin phosphodiesterase 2)
- PLCL1 (phospholipase C like 1 (inactive))
- APEX2 (apurinic/apyrimidinic endodeoxyribonuclease 2)
- PDE11A (phosphodiesterase 11A)
- SMPD1 (sphingomyelin phosphodiesterase 1)
- MPPED1 (metallophosphoesterase domain containing 1)
- GDE1 (glycerophosphodiester phosphodiesterase 1)
- ENPP2 (ectonucleotide pyrophosphatase/phosphodiesterase 2)
- PLD2 (phospholipase D2)
- PLCG2 (phospholipase C gamma 2)
- MPPE1 (metallophosphoesterase 1)
